Organism: Homo sapiens
Source: Harmonizome dataset GO Biological Process Annotations 2023
Set type: biological process
Association: gene-biological process associations from curated gene annotations
Measurement: association by literature curation

Genes (11):
CDK7 ELL ELL2 ELL3 ICE1 ICE2 SNAPC1 SNAPC3 SNAPC4 SNAPC5 ZC3H8

Gene set: snRNA transcription by RNA polymerase II
The synthesis of small nuclear RNA (snRNA) from a DNA template by RNA Polymerase II (Pol II), originating at a Pol II promoter. (Gene Ontology, GO_0042795)
Link: http://amigo.geneontology.org/amigo/term/GO_0042795
